Organism: Homo sapiens
Source: Harmonizome dataset GO Biological Process Annotations 2025
Set type: biological process
Association: gene-biological process associations from curated gene annotations
Measurement: association by literature curation

Genes (317):
ABCB11, ANAPC11, ANAPC16, ANAPC7, ANKRD9, AREL1, ARIH1, ARIH2, ARRB1, ARRB2, ARRDC1, ARRDC4, ASB1, ASB11, ASB12, ASB2, ASB5, ASB9, ATG10, ATG3, ATG7, BARD1, BCL11A, BIRC6, BIRC7,
BRCA1, BTRC, C10orf90, C6orf89, CAND1, CAND2, CBL, CBLL1, CBLL2, CBX4, CCAR1, CCNF, CDC16, CDC23, CDC27, CDC34, CDK5RAP3, CDKN2A, CNOT4, COPS2, COPS3, COPS4, COPS5, COPS6, COPS7A,
COPS8, CRBN, CUL1, CUL2, CUL3, CUL4A, CUL4B, CUL5, CUL7, CUL9, DCAF15, DCUN1D1, DCUN1D2, DCUN1D3, DCUN1D4, DCUN1D5, DDB1, DDRGK1, DET1, DTX1, DTX2, DTX3, DTX3L, DTX4, EGR2,
EID3, EIPR1, ELOC, ENC1, EYA1, FAU, FBH1, FBXL15, FBXL17, FBXL2, FBXL3, FBXL5, FBXL7, FBXO10, FBXO11, FBXO2, FBXO24, FBXO25, FBXO32, FBXO4, FBXO45, FBXO7, FBXO9, FBXW11, FBXW5,
FBXW7, FBXW8, GAN, GPS1, HACE1, HDAC4, HDAC7, HERC2, HERC3, HERC4, HERC5, HERC6, HLTF, IFIH1, ISG15, ITCH, KCTD10, KCTD13, KEAP1, KIAA1586, KLHL13, KLHL18, KLHL2, KLHL20, KLHL21,
KLHL24, KLHL25, KLHL3, KLHL41, KLHL7, KLHL8, KLHL9, LMO7, LZTR1, MAGEF1, MARCHF2, MARCHF3, MARCHF6, MDM2, MDM4, MGRN1, MIB1, MIB2, MKRN1, MKRN2, MKRN3, MMACHC, MOCS3, MSL2, MUL1,
MYCBP2, MYLIP, NAE1, NEDD4, NEDD4L, NEDD8, NEUROD2, NFE2L2, NFX1, NSMCE1, NSMCE2, NSMCE3, NSMCE4A, NUB1, OS9, OTULIN, PCMTD1, PCNP, PDZRN3, PIAS1, PIAS2, PIAS3, PIAS4, PINK1, PJA1,
PJA2, PLK1, PML, PRKN, RACK1, RANBP2, RANGAP1, RBBP6, RBX1, RCHY1, RFWD3, RLIM, RNF103, RNF111, RNF113A, RNF115, RNF126, RNF135, RNF138, RNF139, RNF14, RNF144A, RNF152, RNF157, RNF168,
RNF181, RNF182, RNF183, RNF208, RNF212B, RNF213, RNF220, RNF223, RNF225, RNF227, RNF228, RNF25, RNF26, RNF34, RNF38, RNF43, RNF44, RNF6, RNF7, RPGR, RPS27A, SAE1, SDE2, SENP1, SENP2,
SENP5, SH3RF1, SH3RF2, SH3RF3, SHPRH, SIRT1, SKP1, SLF1, SLF2, SMC5, SMC6, SPSB1, SPSB2, SPSB4, STUB1, STX1A, SUMO1, SUMO2, SUMO4, SYVN1, TMEM129, TNFAIP1, TOPORS, TRAF7, TRAIP,
TRIM11, TRIM21, TRIM23, TRIM24, TRIM27, TRIM28, TRIM32, TRIM33, TRIM40, TRIM47, TRIM52, TRPC4AP, TRPM4, UBA1, UBA2, UBA3, UBA5, UBA52, UBA6, UBA7, UBAC1, UBB, UBC, UBD, UBE2B,
UBE2C, UBE2D2, UBE2D3, UBE2D4, UBE2E1, UBE2E2, UBE2F, UBE2I, UBE2L3, UBE2L6, UBE2M, UBE2N, UBE2V2, UBR1, UBR2, UBR3, UCHL3, UFC1, UFL1, UFM1, UFSP1, UHRF1, UHRF2, URM1, USP5,
USP7, USP9X, UVSSA, VCP, VCPIP1, VHL, VPS11, VPS18, WWP1, WWP2, ZBED1, ZMIZ1, ZMIZ2, ZNF451, ZNF598, ZNRF3, ZSWIM8

Gene set: protein modification by small protein conjugation
A protein modification process in which one or more groups of a small protein, such as ubiquitin or a ubiquitin-like protein, are covalently attached to a target protein. (Gene Ontology, GO_0032446)
Link: http://amigo.geneontology.org/amigo/term/GO:0032446
